Organism: Mus musculus
Source: miEAA, NPInter mature

microRNAs (1):
- mmu-miR-216a-5p

microRNA set: Wdr44
